# autosomal recessive polycystic kidney disease

Organism: Danio rerio
Source: Alliance of Genome Resources disease annotations
Evidence codes: IEA electronic annotation

A polycystic kidney disease characterized by the presence of multiple cysts located in the kidney resulting from ciliopathy that disrupts the function of primary cilium, inherited in an autosomal recessive fashion.

Associated genes (32):
- akt1 (AKT serine/threonine kinase 1): implicated via orthology, IEA based on Akt1 (Rno)
- alg9 (ALG9 alpha-1,2-mannosyltransferase): implicated via orthology, IEA based on ALG9 (Hsa)
- aqp1a.1 (aquaporin 1 (Colton blood group) a, tandem duplicate 1): marker via orthology, IEA based on Aqp1 (Rno)
- aqp1a.2 (aquaporin 1 (Colton blood group) a, tandem duplicate 2): marker via orthology, IEA based on Aqp1 (Rno)
- arl3b (ARF like GTPase 3b): implicated via orthology, IEA based on Arl3 (Mmu)
- bicc1a (BicC family RNA binding protein 1a): implicated via orthology, IEA based on Bicc1 (Mmu)
- bicc1b (BicC family RNA binding protein 1b): implicated via orthology, IEA based on Bicc1 (Mmu)
- c3a.1 (complement C3a, tandem duplicate 1): marker via orthology, IEA based on C3 (Hsa)
- c3a.2 (complement C3a, tandem duplicate 2): marker via orthology, IEA based on C3 (Hsa)
- c3a.3 (complement C3a, tandem duplicate 3): marker via orthology, IEA based on C3 (Hsa)
- c3a.4 (complement C3a, tandem duplicate 4): marker via orthology, IEA based on C3 (Hsa)
- c3a.6 (complement C3a, tandem duplicate 6): marker via orthology, IEA based on C3 (Hsa)
- c3b.1 (complement C3b, tandem duplicate 1): marker via orthology, IEA based on C3 (Hsa)
- c3b.2 (complement C3b, tandem duplicate 2): marker via orthology, IEA based on C3 (Hsa)
- cftr (CF transmembrane conductance regulator): marker via orthology, IEA based on Cftr (Rno)
- dzip1l (DAZ interacting zinc finger protein 1 like): implicated via orthology, IEA based on Dzip1l (Mmu)
- elna (elastin a): marker via orthology, IEA based on Eln (Rno)
- gpbar1 (G protein-coupled bile acid receptor 1): marker via orthology, IEA based on GPBAR1 (Hsa)
- ift88 (intraflagellar transport 88 homolog): implicated via orthology, IEA based on Ift88 (Mmu)
- mtor (mechanistic target of rapamycin kinase): implicated via orthology, IEA based on Mtor (Rno)
- nek1 (NIMA-related kinase 1): implicated via orthology, IEA based on Nek1 (Mmu)
- nek8 (NIMA-related kinase 8): implicated via orthology, IEA based on Nek8 (Mmu)
- panx1a (pannexin 1a): marker via orthology, IEA based on Panx1 (Rno)
- pik3ca (phosphatidylinositol-4,5-bisphosphate 3-kinase, catalytic subunit alpha): marker via orthology, IEA based on Pik3ca (Rno)
- pkd1a (polycystic kidney disease 1a): implicated via orthology, IEA based on Pkd1 (Mmu)
- pkd1b (polycystic kidney disease 1b): implicated via orthology, IEA based on Pkd1 (Mmu)
- sclt1 (sodium channel and clathrin linker 1): implicated via orthology, IEA based on Sclt1 (Mmu)
- slc4a2a (solute carrier family 4 member 2a): marker via orthology, IEA based on Slc4a2 (Rno)
- slc4a2b (solute carrier family 4 member 2b): marker via orthology, IEA based on Slc4a2 (Rno)
- tmem67 (transmembrane protein 67): implicated via orthology, IEA based on Tmem67 (Rno)
- tsc1a (TSC complex subunit 1a): implicated via orthology, IEA based on Tsc1 (Mmu)
- tsc1b (TSC complex subunit 1b): implicated via orthology, IEA based on Tsc1 (Mmu)

Identifier: DOID:0110861
Synonyms: AR-PKD; ARPKD; autosomal recessive polycystic kidney; polycystic kidney disease, infantile, type I
Parent terms: is a autosomal recessive disease; is a polycystic kidney disease
Child terms with annotated genes: polycystic kidney disease 5 (1)
